Set: DG(24:0/0:0/20:4n3)
Species: Homo sapiens
Database: Harmonizome dataset HMDB Metabolites of Enzymes
Link: http://www.hmdb.ca/metabolites/HMDB56130
Set type: metabolite
Association: protein-metabolite associations by manual literature curation
Measurement: association by literature curation

Genes (108):
- AGK (acylglycerol kinase)
- AKAP13 (A-kinase anchoring protein 13)
- ARAF (A-Raf proto-oncogene, serine/threonine kinase)
- ARHGAP29 (Rho GTPase activating protein 29)
- ARHGAP45 (Rho GTPase activating protein 45)
- ARHGEF2 (Rho/Rac guanine nucleotide exchange factor 2)
- ARHGEF28 (Rho guanine nucleotide exchange factor 28)
- AWAT1 (acyl-CoA wax alcohol acyltransferase 1)
- AWAT2 (acyl-CoA wax alcohol acyltransferase 2)
- BRAF (B-Raf proto-oncogene, serine/threonine kinase)
- CDC42BPA (CDC42 binding protein kinase alpha)
- CDC42BPB (CDC42 binding protein kinase beta)
- CDC42BPG (CDC42 binding protein kinase gamma)
- CDIPT (CDP-diacylglycerol--inositol 3-phosphatidyltransferase)
- CDS1 (CDP-diacylglycerol synthase 1)
- CDS2 (CDP-diacylglycerol synthase 2)
- CEL (carboxyl ester lipase)
- CHPT1 (choline phosphotransferase 1)
- CIT (citron rho-interacting serine/threonine kinase)
- DAGLA (diacylglycerol lipase alpha)
- DAGLB (diacylglycerol lipase beta)
- DEF8 (differentially expressed in FDCP 8 homolog)
- DGAT1 (diacylglycerol O-acyltransferase 1)
- DGAT2 (diacylglycerol O-acyltransferase 2)
- DGAT2L6 (diacylglycerol O-acyltransferase 2 like 6)
- DGKA (diacylglycerol kinase alpha)
- DGKB (diacylglycerol kinase beta)
- DGKD (diacylglycerol kinase delta)
- DGKE (diacylglycerol kinase epsilon)
- DGKG (diacylglycerol kinase gamma)
- DGKH (diacylglycerol kinase eta)
- DGKI (diacylglycerol kinase iota)
- DGKK (diacylglycerol kinase kappa)
- DGKQ (diacylglycerol kinase theta)
- GAL3ST1 (galactose-3-O-sulfotransferase 1)
- GMIP (GEM interacting protein)
- KSR1 (kinase suppressor of ras 1)
- KSR2 (kinase suppressor of ras 2)
- LIPC (lipase C, hepatic type)
- LIPE (lipase E, hormone sensitive type)
- LIPF (lipase F, gastric type)
- LIPG (lipase G, endothelial type)
- LPL (lipoprotein lipase)
- MOGAT1 (monoacylglycerol O-acyltransferase 1)
- MOGAT2 (monoacylglycerol O-acyltransferase 2)
- MOGAT3 (monoacylglycerol O-acyltransferase 3)
- MYO9B (myosin IXB)
- PCYT1A (phosphate cytidylyltransferase 1A, choline)
- PGS1 (phosphatidylglycerophosphate synthase 1)
- PITPNM1 (phosphatidylinositol transfer protein membrane associated 1)
- PLCB1 (phospholipase C beta 1)
- PLCB2 (phospholipase C beta 2)
- PLCB3 (phospholipase C beta 3)
- PLCB4 (phospholipase C beta 4)
- PLCD1 (phospholipase C delta 1)
- PLCD3 (phospholipase C delta 3)
- PLCD4 (phospholipase C delta 4)
- PLCE1 (phospholipase C epsilon 1)
- PLCG1 (phospholipase C gamma 1)
- PLCG2 (phospholipase C gamma 2)
- PLCH1 (phospholipase C eta 1)
- PLCH2 (phospholipase C eta 2)
- PLCZ1 (phospholipase C zeta 1)
- PLEKHM1 (pleckstrin homology and RUN domain containing M1)
- PLEKHM3 (pleckstrin homology domain containing M3)
- PLPP1 (phospholipid phosphatase 1)
- PLPP2 (phospholipid phosphatase 2)
- PLPP3 (phospholipid phosphatase 3)
- PNLIP (pancreatic lipase)
- PNLIPRP1 (pancreatic lipase related protein 1)
- PNLIPRP2 (pancreatic lipase related protein 2 (gene/pseudogene))
- PNLIPRP3 (pancreatic lipase related protein 3)
- PNPLA2 (patatin like domain 2, triacylglycerol lipase)
- PNPLA3 (patatin like domain 3, 1-acylglycerol-3-phosphate O-acyltransferase)
- PNPLA4 (patatin like domain 4, phospholipase and triacylglycerol lipase)
- PRKCA (protein kinase C alpha)
- PRKCB (protein kinase C beta)
- PRKCD (protein kinase C delta)
- PRKCE (protein kinase C epsilon)
- PRKCG (protein kinase C gamma)
- PRKCH (protein kinase C eta)
- PRKCI (protein kinase C iota)
- PRKCQ (protein kinase C theta)
- PRKCZ (protein kinase C zeta)
- PRKD1 (protein kinase D1)
- PRKD2 (protein kinase D2)
- PRKD3 (protein kinase D3)
- RAF1 (Raf-1 proto-oncogene, serine/threonine kinase)
- RAPGEF2 (Rap guanine nucleotide exchange factor 2)
- RASGRP1 (RAS guanyl releasing protein 1)
- RASGRP2 (RAS guanyl releasing protein 2)
- RASGRP4 (RAS guanyl releasing protein 4)
- RASSF1 (Ras association domain family member 1)
- ROCK1 (Rho associated coiled-coil containing protein kinase 1)
- ROCK2 (Rho associated coiled-coil containing protein kinase 2)
- SGMS1 (sphingomyelin synthase 1)
- SGMS2 (sphingomyelin synthase 2)
- SLC27A1 (solute carrier family 27 member 1)
- STAC3 (SH3 and cysteine rich domain 3)
- TNS2 (tensin 2)
- TRPC3 (transient receptor potential cation channel subfamily C member 3)
- TRPC6 (transient receptor potential cation channel subfamily C member 6)
- TRPC7 (transient receptor potential cation channel subfamily C member 7)
- UNC13A (unc-13 homolog A)
- UNC13B (unc-13 homolog B)
- UNC13C (unc-13 homolog C)
- VAV2 (vav guanine nucleotide exchange factor 2)
- VAV3 (vav guanine nucleotide exchange factor 3)
